# Acromesomelic dysplasia, Maroteaux type

Organism: Homo sapiens
Source: Orphanet rare diseases and associated genes

A rare autosomal recessive acromesomelic dysplasia characterized by severe dwarfism (adult height <120 cm), both axial and appendicular involvement (shortening of the middle and distal segments of limbs and vertebral shortening), and with normal facial appearance and intelligence. It is a less severe form than acromesomelic dysplasia, Grebe type and acromesomelic dysplasia, Hunter-Thomson type .

Associated genes (1):
- NPR2 (natriuretic peptide receptor 2): disease-causing germline mutation(s), PMID:22691581 PMID:15146390

Identifier: ORPHA:40
Parent terms: is a Acromesomelic dysplasia
